# ZNF280A (zinc finger protein 280A)

Organism: Homo sapiens
Source: ChEA3 tissue library, muscle
Content: genes co-expressed with the factor in samples of this tissue

Co-expressed genes (300):
RP11-60C6.5, HNRNPCL2, PRAMEF20, TRIM48, TRIM53CP, TRIM49B, PRAMEF28P, RPL7P35, FRG2B, PRAMEF14, RFPL4B, PRAMEF8, PRAMEF15, TRIM51, RP11-432M8.11, TRIM51BP, RP11-432M8.8, KDM4E, PRAMEF6, RP11-432M8.13, FAM90A28P, RP11-432M8.17, RP11-60C6.6, ZSCAN4, PNP,
RP11-321E2.13, CTC-512J14.5, TRIM43B, PRAMEF12, ZNF217, PRAMEF5, ALYREF, MBD3L5, PRAMEF1, TRIM51HP, LEUTX, CTB-25J19.1, DUXA, RP11-554D14.4, MBD3L2, RP11-321E2.6, FRG2EP, SSU72L4, NLRP4, ZSCAN5DP, RP11-56P9.11, RP11-735A19.2, PRR23D1, TRIM51DP, RP11-60C6.8,
SLC34A2, SSU72L5, PRAMEF11, FRG2, RP11-432M8.9, AC004870.5, HNRNPCL1, CCNA1, TRIM43, TRIM51FP, AC073135.3, RP11-432M8.2, TRIM53BP, TRIM51G, KHDC1P1, PRAMEF33, ZSCAN5C, MBD3L3, PRAMEF26, PRR23D2, TRIM51CP, DPPA3, TRIM53AP, ZNF705EP, ZSCAN5B,
PRAMEF10, RP11-366M4.8, HNRNPCL3, RFPL2, KLF18, PRAMEF36P, RP11-265D19.6, NT5C1B-RDH14, TRIM43CP, FAM90A27P, KHDC1L, TPRX1, PRAMEF22, PRAMEF9, TRIM49C, NT5C1B, SSU72L2, RFPL1, SNAI1P1, NEUROG2, PRAMEF17, RP11-366M4.14, PRSS58, RP11-123G9.1, TRIM64,
FAM90A25P, TPRX2, TRIM64B, RBBP6, TRIM64FP, ALPG, PRELID3BP4, PRAMEF7, PRAMEF25, PRAMEF18, RP11-707M1.9, NXF1, ZNF296, RP11-366M4.19, RP11-63E5.1, TRIM49D1, PRELID3BP6, ZNF679, RP11-257K9.8, ZNF705A, DNTT, CTC-360J11.5, KRT19P1, C1DP2, TRIM49D2,
CTD-2325A15.3, PRAMEF2, FRG2C, GTF2F1, PRAMEF13, ODC1, RFPL3S, PRAMEF27, SIAH1, TRIM51EP, TAF4B, FOXR1, CTD-2132H18.5, RP11-321E2.10, PRAMEF30P, RP11-56P9.4, DBR1, RP11-506B6.7, PRAMEF4, AC073135.2, STARP1, RP11-107P7.1, B3GALNT2P1, RP11-219H23.2, RP11-321E2.11,
KLF17, ATP5PBP3, RP11-440D17.5, RP11-321E2.5, DEFB119, RP11-88I21.1, RP11-738O11.9, C1DP3, RP11-313I2.10, CTC-360J11.6, PRAMEF32P, TFIP11, FAM90A2P, RP11-72M10.5, RP11-313I2.7, RP11-471N19.1, ZNF735, ATP5PBP7, FAM90A23, ZNHIT6, RP11-360K13.2, RBMXP4, RP11-440D17.1, RP11-1217F2.22, RP11-351I21.7,
TRIM49, RP11-432M8.19, FAM90A17, CT476828.11, CT476828.22, ZNF705D, ZNF214, AL008723.1, CLEC17A, C1DP4, ZNF551, PRAMEF35P, ZNF705G, AC084121.17, TRIM64EP, PTP4A1, FRG2FP, USP29, BECN2, SSU72L6, UBTFL7, RFPL4A, SPTY2D1, RP11-432M8.12, RFPL3,
PHB1P11, CTR9, FOXO1B, FAM90A10, SRSF8, NFYA, INSM1, BRDTP1, ZIM3, DUXB, RP11-1236K1.8, SPANXN3, EOMES, RP11-72M10.8, PRELID3BP7, RP11-432M8.3, RP11-435F17.3, RP11-357K9.2, ARC, RP11-292I17.1, RFPL4AL1, USP17L8, AL031601.4, H1-6, PRAMEF34P,
CTC-287O8.1, OR2W6P, SLC10A4, PRR20C, SPMAP2, CKBP1, SPAG11A, CTB-14A14.2, UBTFL1, DUSP21, KRT8P50, BHLHE22, PRR20A, PRR20B, PRR20D, PRR20E, FAM218A, FBXO33, UBTFL6, RP11-10F11.3, AC018892.8, RP11-1195F20.7, EEF1A1P36, SRRT, UBTFL5,
MAP2K4P1, OR2B6, TRIM36, USP17L7, AC009237.4, PRAMEF31P, FAHD2P1, FAM90A13, HMGB3P23, KLHL15, DDIAS, OXSR1, PSPN, SIRT1, OR10H1, RP11-163O19.16, TRIM64DP, MED26, RP11-72M10.2, RP11-456P18.2, SETP21, RP11-365H23.1, CCR8, AP000648.3, RP11-432M8.16,
EIF4A3, YTHDC1, PIGHP1, RP11-404J24.1, ALG1L15P, FAM90A15, CDKN2AIP, DEFB103A, RP11-72M10.7, AVPI1, SPANXN5, UTS2, HNRNPF, ZNF705B, TAS2R2, TRPC5OS, RP11-358N4.6, UBE2FP1, EXOSC10, SYNJ1, RP11-432M8.20, RP1-102E24.6, FAM90A9, SOX9, SNIP1
